Organism: Sus scrofa
Source: Gene Ontology annotations
Aspect: biological process
Evidence codes: IEA electronic annotation

Genes annotated directly (1):
- NPR2 (natriuretic peptide receptor 2): involved in, IEA

GO term: cellular response to peptide
Any process that results in a change in state or activity of a cell (in terms of movement, secretion, enzyme production, gene expression, etc.) as a result of a peptide stimulus.
Identifier: GO:1901653
Parent terms: is a cellular response to chemical stimulus; is a response to peptide
